Organism: Homo sapiens
Source: Harmonizome dataset Rummagene Transcription Factor Associations 2026
Set type: transcription factor
Association: gene-transcription factor associations from automated text-mining of biomedical literature
Measurement: association by text-mining

Genes (34):
ACTBL2 ARL14EP ATF1 ATP6V1C1 BCL3 BLM CHM DHX37 DNAAF10 F2R FLII GTPBP10 HECTD1 KPNA2 LYRM7 MAF1 MDH2 MLKL MYOF PHLDB2 PLA2G4A PMS2 PRNP RPS4X RUVBL2
SF3B6 SLC25A24 SPOUT1 SPTY2D1 TLE1 TOLLIP TRAFD1 UFC1 WASHC3

Gene set: PMC10913870-pr3c00632_si_001.pdf-101-ZNF771_ZNF771
Study: PMC10913870
